Organism: Homo sapiens
Source: Harmonizome dataset CCLE Cell Line Proteomics
Set type: cell line
Association: gene-cell line associations by differential expression of genes across cell lines
Measurement: protein expression by mass spectrometry

Genes (348):
INTS7, RPS6KA3, CHPF, CAMK2D, EEF1A1, KATNAL1, TGFBRAP1, ITPR1, ACBD7, C9orf40, IL1RAP, BRAP, CMTM6, PELO, TTN, HERPUD2, SEC24D, MBD3, SYNC, PML, AFF3, ISG15, PLCG1, DCUN1D1, POLD2,
A2M, PRUNE2, NEDD8-MDP1, PEDS1, PEX13, UFM1, SARDH, SEC23B, EOGT, CABIN1, NUDT4, MED15, GOLGA7, DIPK1A, SBF1, ARAP1, EHD2, RELCH, APLF, NUP50, EPS8, MX2, NME2, RAD23A, DECR2,
ZMAT2, TOP1, PABPC1L, DDX46, FOCAD, KIFC3, GIGYF1, VPS51, SMG7, MPRIP, LEF1, AKR1C3, MT1G, PTBP2, LIMK1, IDH2, CNNM3, HSP90AA1, TRIM37, ELOF1, QDPR, INTS10, HLA-A, ME1, AVL9,
PTPMT1, ELF1, ERBB3, HDLBP, CDH13, RABL2B, CDK11A, SUCLA2, CHEK1, INCENP, HMGCS1, PPRC1, CCN2, R3HCC1, RPAP1, JUP, PDE3B, NSUN4, ADRM1, CTSS, IKBIP, RENBP, CHMP3, SEMA3A, CALD1,
TBC1D9B, GIPC1, ADCY6, RALGAPA2, TUBA1B, HSPA8, B4GALT4, CASKIN1, SUCLG1, SPTAN1, KANSL3, ARID4B, DHX35, PCYT2, SEMA3B, MAP4K5, CYP1B1, FLOT1, ART4, CCDC91, NUDT16, STK39, MIS18A, STRN3, PIN4,
ARPC4, IGF1R, AP4B1, RXRB, NDUFB1, MCM3AP, NPC1, NSA2, ACSL6, EVI2B, TTC7A, ERI1, CERS2, ACYP2, ENSA, CSNK1A1, PRKDC, THY1, HPDL, FN3KRP, IST1, VPS13A, PPFIBP2, CRNKL1, NDUFS3,
SLC2A8, MFSD12, GBP4, NCBP3, RWDD1, MID1, PPIL3, CDC25C, YARS1, VCPIP1, KLK6, HAUS6, DDX21, HSPG2, SENP8, PIF1, GATAD2B, ERO1A, MYL3, ZNF48, BAG3, ADI1, SOS1, SLC39A11, ACO1,
RAB14, TAF7, H2AX, DERL2, NES, PIP4K2B, PHKB, VMA21, PFN2, NUP58, STS, BCKDHB, HUS1, MPZL2, LMNB2, CREB1, ELOB, DYNC1H1, CYB5A, EXOC2, STEAP3, POLR3A, CLCN3, RPLP1, KPNA4,
SCAND1, POLR1F, ALG3, OAS2, PIEZO1, CAMSAP3, TPMT, EEF1AKMT2, OGDH, OGFR, ALB, RFC5, PDIA3, BZW2, EMG1, BZW1, EFHD2, CLIC6, SCAMP3, FIGNL1, TMEM106B, TLN1, OGT, RNF114, PPP4C,
SH2B1, FAM111A, SRI, NCAPD3, VPS29, TRAPPC12, CCT8, GOLGB1, RDH11, FASTKD1, LSAMP, MACROH2A1, MYH2, LYPD3, BIN3, PRKCG, XPO4, UBR4, PHF3, GLMN, RAB1B, FITM2, SAFB2, SREBF1, KAT8,
DUS2, KANSL1, DOCK5, HLA-C, FH, DCUN1D4, RHEBP1, TXNDC12, PLEC, RPL34, C18orf32, DNAJC15, PPIA, KCTD9, ESCO1, OSTF1, NT5C2, PKLR, SULF2, ARID1A, ZBTB40, SMYD2, SMN1, TIMP1, DLG5,
LRPAP1, CNN1, TRIM38, HKDC1, PAXBP1, MAP4, CRABP1, CDK11B, TSPAN13, EFTUD2, ANXA5, IDI1, MTFR2, VRK2, THOC5, ARPC1B, CYFIP2, KPNA2, MAD2L2, SAE1, PDLIM7, CBX5, SNX27, OXA1L, VBP1,
ABCF2, ASAH1, STK25, MCEE, MDH1, ITPR3, SPATS2L, INTS6, PPIL1, SRPK2, ADH5, ARF4, NME6, RPL23A, SLC37A2, FMR1, LCN2, PON2, DCTN4, TAF1B, CHML, NPEPPS, NAV1, TRIQK, ZFP36L1,
STMN1, RPL12, POLR1D, EGLN1, TMPRSS4, TDP1, CSRP1, CAVIN2, ABCB7, LRRC8D, UBE2L3, MARCHF6, TANC2, DNAJC2, STT3B, UBXN6, GRHPR, CHMP1A, LGALS3, HLA-E, PLOD2, SLC44A2, LRRC45

Gene list: SNGM_ENDOMETRIUM
Endometrial Carcinoma cell line (Cancer Cell Line Encyclopedia)
Link: https://depmap.org/portal/cell_line/SNGM_ENDOMETRIUM
